Gene set: DEK
Species: Homo sapiens
Database: Harmonizome dataset MSigDB Cancer Gene Co-expression Modules
Description: DEK proto-oncogene. This gene encodes a protein with one SAP domain. This protein binds to cruciform and superhelical DNA and induces positive supercoils into closed circular DNA, and is also involved in splice site selection during mRNA processing. Chromosomal aberrations involving this region, increased expression of this gene, and the presence of antibodies against this protein are all associated with various diseases. Two transcript variants encoding different isoforms have been found for this gene. [provided by RefSeq, Sep 2008] (NCBI Entrez Gene Database, 7913)
Link: http://www.broadinstitute.org/gsea/msigdb/cards/MORF_DEK
Set type: co-expressed gene
Association: gene-gene associations by co-expression of genes across collections of microarray samples
Measurement: gene expression by microarray or RNA-seq

Genes (296):
PRRC2C, MSH6, CSNK2B, RTN4, CAPZA1, XRCC5, PRPS1, ERH, PDS5A, HMGN1, ACLY, SSB, SRP72, SET, SUMO3, UBA2, POM121, CNBP, SNRPE, SRSF1, SRI, NDUFS3, DGUOK, SLC25A3, SYPL1,
PUM2, HNRNPM, ZZZ3, HSP90AA1, PSMB4, FOXJ3, SAFB, PTGES3, SKP1, HUWE1, XPO6, ANP32B, IST1, MCM2, UBE2L3, NDUFV1, FBL, SP3, PSMA2, SRSF9, PHB2, SMC1A, COX4I1, RAN, STOML2,
MRPL9, TIAL1, NUP50, POLR2I, BCL7B, UQCRH, SYNCRIP, ACP1, TOP1P2, COA1, PSMB2, NUCLEOLIN, POLE3, LRPPRC, CUL1, TUG1, HDAC2, NACA, MSH2, DNAJC8, EIF3K, BUB3, HNRNPK, CRKL, NUP188,
RANBP1, STK24, MTDH, XPO7, ATXN10, IK, RPL21, CCT7, ZCCHC8, TCEA1, RPS27A, CTCF, XRCC6, CEP57, IDH3B, SERBP1, ATP5PF, UQCRFS1, RAD23A, COX7A2L, ARFGAP2, PCMT1, LSM7, NUDT1, PRPF31,
ATP5PO, NAP1L4, TAF11, ANP32E, RPL6, SNRNP200, GANAB, NAP1L1, KDM3B, CYC1, BANF1, TRA2B, PCNA, H2AZ2, COX7C, ILF2, AP3S1, RPA1, CLNS1A, SMNDC1, DDX49, RNPS1, MCM5, TARDBP, PRPF8,
FBXW11, ATP5MC3, STAG2, DUT, CTBP1, MDH1, SEM1, OXA1L, EIF4H, AATF, R3HDM1, SUZ12, DAP3, RHEB, GPAA1, SREBF2, EIF3M, LSM2, PCBP2, SFPQ, YWHAB, HNRNPA2B1, SEC61G, PSMA4, PRMT1,
CDK2, ETF1, PSMB7, SLBP, RFC4, EIF4A1, UBE2I, ARPC5, MARCHF7, ICE1, IFRD1, ILF3, CALM2, SERP1, ITGB3BP, SNRPA, STARD7, VBP1, SNRPD1, HMGB2, KRIT1, TMEM123, VRK1, HSPA8, FAM168B,
NIPSNAP2, USP1, DHX15, HNRNPD, PTBP1, DKC1, TOPBP1, COPS6, NSA2, YWHAQ, PARK7, GNB1, RAD21, PUF60, HNRNPU, PPP2CA, EIF4A2, KARS1, PIN1, EIF3I, CTDNEP1, COX7B, G3BP2, XPO1, NONO,
TOP1, VDAC2, C1QBP, UBE2E1, TERF2IP, SLC7A5P1, CS, SEC63, PGK1, CANX, SRP14, POLR2A, HNRNPR, HMGB1, EIF3A, CHERP, HNRNPA3, RALY, HNRNPA0, TRIM28, COPS5, YWHAZ, CDC123, FUS, PUM1,
TRAPPC3, EIF1AX, TUFM, DRG1, EIF3H, SEPTIN7, SNW1, SOD1, SON, HADHB, METAP1, CBX3, AFG3L2, IFT25, DHX38, GPN1, TDG, SMC4, PPM1G, ACAA2, DOCK3, KHDRBS1, ZC3H15, CLTC, NUP153,
SRSF3, SDHA, DEK, ANAPC5, SLC25A5, CPSF6, EXOSC8, HNRNPAB, HTATSF1, U2SURP, LDHA, HPRT1, UQCRB, SUMO1, SNRPB, COPS3, HDAC1, SRP9, U2AF1, LYPLA1, BRD8, SUMO2, SRRM1, FAM120A, DDX39A,
CCT2, PAPOLA, H2AZ1, BZW1, JTB, PSMB1, ACYP1, PCLAF, RPL36AL, RBMX, HAT1, KIF2A, AURKB, GDI2, HNRNPC, SRSF2, HNRNPUL1, SSBP1, RAF1, SEC61B, EBP
